Relations of Homo sapiens RPS6KA5 in curated interaction databases, through Pathway Commons

RPS6KA5 interacts with ACTG1 (IntAct/BioGRID) [PMID 21900206]; AK2 (IntAct/BioGRID) [PMID 32707033]; AKT1S1 (IntAct/BioGRID) [PMID 21900206]; ALDH3A2 (IntAct/BioGRID) [PMID 32707033]; ALG8 (IntAct/BioGRID) [PMID 21988832]; APP (BioGRID) [PMID 21832049]; ATF1 (BioGRID/HPRD) [PMID 11335727, 11909979]; ATF2 (IntAct/BioGRID/HPRD) [PMID 9873047, 25241761]; ATP5PB (IntAct/BioGRID) [PMID 32707033]; ATP5PD (IntAct/BioGRID) [PMID 32707033]; ATP5PO (IntAct/BioGRID) [PMID 32707033]; BAD (BioGRID/HPRD) [PMID 10880354, 11500364]; BCAP31 (IntAct/BioGRID) [PMID 32707033]; BIN1 (IntAct) [PMID 31413325]; C19orf38 (BioGRID) [PMID 33961781]; C1orf116 (BioGRID) [PMID 35831314]; CANX (IntAct/BioGRID) [PMID 32707033]; CDC37 (BioGRID) [PMID 36736316]; CDC42 (IntAct/BioGRID) [PMID 32707033]; CEBPB (HPRD) [PMID 10635333]; CHCHD4 (BioGRID) [PMID 33961781]; CIAO2A (BioGRID) [PMID 33961781]; CLEC4A (BioGRID) [PMID 33961781]; CLPB (IntAct/BioGRID) [PMID 32707033]; CLTB (IntAct/BioGRID) [PMID 32707033].
RPS6KA5 interacts with CNOT1 (IntAct/BioGRID) [PMID 32707033]; COLGALT1 (IntAct/BioGRID) [PMID 32707033]; COQ8A (IntAct/BioGRID) [PMID 32707033]; CPVL (IntAct/BioGRID) [PMID 32707033]; CREB1 (BioGRID/HPRD) [PMID 9687510, 9873047, 11500364]; CREBBP (BioGRID/HPRD) [PMID 12569367]; CRMP1 (IntAct/BioGRID) [PMID 21900206]; CRYAA (BioGRID) [PMID 24453475]; CSNK2B (IntAct/BioGRID) [PMID 21988832, 32707033, 33961781]; CTNNA3 (IntAct/BioGRID) [PMID 32296183]; DCAF7 (IntAct/BioGRID) [PMID 32707033]; DDAH2 (IntAct/BioGRID) [PMID 21900206]; DNAJC11 (IntAct/BioGRID) [PMID 21900206]; DYNC1H1 (IntAct/BioGRID) [PMID 32707033]; DYNLL1 (IntAct/BioGRID) [PMID 32707033]; E2F1 (BIND) [PMID 12808131]; EEF1AKMT3 (BioGRID) [PMID 33961781]; EGF (IntAct/BioGRID) [PMID 25241761]; EIF4EBP1 (HPRD) [PMID 11777913]; EP300 (BioGRID/HPRD) [PMID 12569367]; ERH (IntAct/BioGRID) [PMID 21900206]; ETV1 (BioGRID/HPRD) [PMID 12569367]; EXOSC2 (IntAct/BioGRID) [PMID 32707033]; EZH2 (IntAct/BioGRID) [PMID 21900206]; FAM174A (BioGRID) [PMID 33961781].
RPS6KA5 interacts with FN1 (BioGRID) [PMID 21988832]; GGH (BioGRID) [PMID 33961781]; GLUD1 (IntAct/BioGRID) [PMID 32707033]; GPRASP2 (IntAct/BioGRID) [PMID 21988832]; H1-1 (BioGRID) [PMID 9873047]; H1-5 (HPRD) [PMID 9873047]; H2AC25 (HPRD) [PMID 15010469]; H2BC21 (BioGRID) [PMID 15010469]; H2BC26 (HPRD) [PMID 15010469]; H2BC3 (BioGRID) [PMID 9873047]; H3-4 (HPRD) [PMID 12773393]; H3C1 (BioGRID) [PMID 15010469]; H3C10 (BioGRID) [PMID 15010469]; H3C11 (BioGRID) [PMID 15010469]; H3C12 (BioGRID) [PMID 15010469]; H3C13 (BioGRID) [PMID 15010469]; H3C14 (BioGRID) [PMID 15010469]; H3C15 (BioGRID) [PMID 15010469]; H3C2 (BioGRID) [PMID 15010469]; H3C3 (BioGRID) [PMID 15010469]; H3C4 (BioGRID) [PMID 15010469]; H3C6 (BioGRID) [PMID 15010469]; H3C7 (BioGRID) [PMID 15010469]; H3C8 (BioGRID) [PMID 15010469]; H4C1 (BioGRID) [PMID 15010469].
RPS6KA5 interacts with H4C11 (BioGRID) [PMID 15010469]; H4C12 (BioGRID) [PMID 15010469]; H4C13 (BioGRID) [PMID 15010469]; H4C14 (BioGRID) [PMID 15010469]; H4C15 (BioGRID) [PMID 15010469]; H4C16 (BioGRID) [PMID 15010469]; H4C2 (BioGRID) [PMID 15010469]; H4C3 (BioGRID) [PMID 15010469]; H4C4 (BioGRID) [PMID 15010469]; H4C5 (BioGRID) [PMID 15010469]; H4C6 (BioGRID) [PMID 15010469]; H4C8 (BioGRID) [PMID 15010469]; H4C9 (BioGRID) [PMID 15010469]; HMGN1 (HPRD) [PMID 12773393]; HNF4A (BIND) [PMID 14988562]; HSD17B12 (IntAct/BioGRID) [PMID 32707033]; HSP90AA1 (BioGRID) [PMID 22939624]; HSP90AA4P (IntAct) [PMID 28514442]; HSP90AB1 (IntAct) [PMID 22939624]; HSPB2 (HPRD) [PMID 9687510]; IL17RB (IntAct/BioGRID) [PMID 21988832]; ITPR1 (IntAct/BioGRID) [PMID 32707033]; ITSN1 (IntAct/BioGRID) [PMID 21900206]; KDM3A (IntAct/DIP) [PMID 25535969]; LAMP3 (BioGRID) [PMID 33961781].
RPS6KA5 interacts with MAP1B (IntAct/BioGRID) [PMID 32707033]; MAP3K20 (IntAct/BioGRID) [PMID 21988832]; MAPK11 (HPRD) [PMID 9687510]; MAPK14 (IntAct/BioGRID) [PMID 10922375, 11157753, 20936779, 26186194, 28514442, 33961781]; MAPK3 (IntAct/BioGRID) [PMID 32707033]; MAPK4 (BioGRID) [PMID 33961781]; MAPT (IntAct/BioGRID) [PMID 17512525]; MAX (BIND) [PMID 12808131]; MBP (BioGRID/HPRD) [PMID 9873047]; MDFIC (BioGRID) [PMID 21988832]; MOV10 (IntAct/BioGRID) [PMID 32707033]; MRPL24 (IntAct/BioGRID) [PMID 32707033]; MRPL27 (IntAct/BioGRID) [PMID 32707033]; MRPS17 (IntAct/BioGRID) [PMID 32707033]; MRPS18B (IntAct/BioGRID) [PMID 32707033]; MYC (BIND) [PMID 12808131]; NDUFA4 (IntAct/BioGRID) [PMID 32707033]; NFKB1 (BioGRID) [PMID 20129940]; NR3C1 (IntAct/BioGRID) [PMID 18511904]; NR4A1 (IntAct/BioGRID/HPRD) [PMID 16223362, 25241761]; ONECUT1 (BIND) [PMID 14988562]; PDLIM1 (IntAct/BioGRID) [PMID 21900206]; PFDN6 (IntAct/BioGRID) [PMID 32707033]; PGRMC1 (IntAct/BioGRID) [PMID 32707033]; PHKA1 (BioGRID) [PMID 28514442].
RPS6KA5 interacts with PKM (IntAct) [PMID 24606918]; PLA2G4A (BIND/HPRD) [PMID 10978317]; PLEKHA4 (BioGRID) [PMID 31091453]; PLOD1 (IntAct/BioGRID) [PMID 32707033]; POLR2E (IntAct/BioGRID) [PMID 32707033]; PRKDC (IntAct/BioGRID) [PMID 32707033]; PSMD12 (IntAct/BioGRID) [PMID 32707033]; PSMD13 (IntAct/BioGRID) [PMID 32707033]; PSMD6 (IntAct/BioGRID) [PMID 32707033]; PSMD8 (IntAct/BioGRID) [PMID 32707033]; PTGES3 (IntAct/BioGRID) [PMID 32707033]; RAB10 (IntAct/BioGRID) [PMID 32707033]; RAB7A (IntAct/BioGRID) [PMID 32707033]; RAB8A (IntAct) [PMID 32227113]; RAI1 (IntAct/BioGRID) [PMID 21900206]; RANGAP1 (IntAct/BioGRID) [PMID 32707033]; RELA (IntAct/BioGRID/HPRD) [PMID 12628924, 25241761]; RNF19A (IntAct/BioGRID) [PMID 21900206]; ROBO2 (IntAct/BioGRID) [PMID 21900206]; RPA1 (IntAct/BioGRID) [PMID 21988832]; SCO2 (IntAct/BioGRID) [PMID 32707033]; SIN3A (IntAct/BioGRID) [PMID 32707033]; SMAD6 (IntAct/BioGRID) [PMID 21900206]; SMARCA4 (IntAct/BioGRID) [PMID 20129940, 32707033]; SMARCB1 (IntAct/BioGRID) [PMID 21900206].
RPS6KA5 interacts with SPSB4 (BioGRID) [PMID 33961781]; STAT1 (HPRD) [PMID 14963018]; STAT3 (HPRD) [PMID 12763138]; STK11 (HPRD) [PMID 11297520]; TAF1 (BIND) [PMID 12808131]; TH (HPRD) [PMID 12421349]; THOC1 (BioGRID) [PMID 29395067]; TLK2 (IntAct) [PMID 33323470]; TMEM25 (BioGRID) [PMID 33961781]; TP53BP1 (IntAct/BioGRID) [PMID 32707033]; TXNDC11 (BioGRID) [PMID 21988832]; UBE2M (IntAct/BioGRID) [PMID 32707033]; UNC119 (IntAct/BioGRID) [PMID 21900206]; VIRMA (BioGRID) [PMID 29507755]; YWHAZ (IntAct/BioGRID) [PMID 20129940]; ZNF775 (IntAct/BioGRID) [PMID 21900206].